# Outer dynein arm docking complex subunits (ODAD)

Organism: Homo sapiens
Source: HGNC gene groups

The outer dynein arm-docking complex (ODA-DC), which was first identified in the green alga Chlamydomonas reinhardtii, is a protein complex that mediates the binding of axonemal dynein and doublet microtubules. References: PMID:30471718, PMID:27486780, PMID:25192045, PMID:35006274.

Members (5):
- ODAD1 (outer dynein arm docking complex subunit 1)
- ODAD2 (outer dynein arm docking complex subunit 2)
- ODAD3 (outer dynein arm docking complex subunit 3)
- CLXN (calaxin)
- ODAD4 (outer dynein arm docking complex subunit 4)

Identifier: HGNC group 2019
